Organism: Drosophila melanogaster
Source: Gene Ontology annotations
Aspect: cellular component
Evidence codes: IBA biological aspect of ancestor; IDA direct assay; IEA electronic annotation; IMP mutant phenotype

Genes annotated directly (10):
- sky (skywalker): located in, IMP PMID:21458671
- Grd (Glycine receptor): is active in, IBA
- CG8916 (uncharacterized protein): is active in, IBA
- orb2 (orb2): is active in, IDA (part of brain) PMID:23083740; IMP (part of brain) PMID:23083740
- me31B (maternal expression at 31B): located in, IDA PMID:21267420
- hts (hu li tai shao): is active in, IDA PMID:21435557
- drpr (draper): located in, IMP PMID:19707574
- Galphas (G protein alpha subunit s): is active in, IDA (part of neuromuscular junction) PMID:15063169
- Alk (Anaplastic lymphoma kinase): is active in, IDA (part of neuromuscular junction) PMID:22949158
- DAAM (Dishevelled Associated Activator of Morphogenesis): located in, IDA PMID:29487108

Genes annotated directly: located in, IEA (11):
pHCl-2 pHCl-1 Rab3GAP1 alka CG6927 HisCl1 rols SecCl Smn NtR ort

Further genes annotated to more specific terms (98):
- nanos (nanos)
- GluRIIA (Glutamate receptor IIA)
- Cln7 (Cln7)
- Nlg1 (Neuroligin 1)
- GluRIB (Glutamate receptor IB)
- Pef (Peflin)
- GluRIIB (Glutamate receptor IIB)
- mys (myospheroid)
- KaiR1D (Kainate-type ionotropic glutamate receptor subunit 1D)
- Cbp80 (cap binding protein 80)
- beat-IIb (beaten path IIb)
- Shaw (Shaker cognate w)
- Rdl (Resistant to dieldrin)
- Cortactin (cortactin)
- GluClalpha (Glutamate-gated chloride channel subunit alpha)
- pum (pumilio)
- Drep2 (DNA fragmentation factor-related protein 2)
- Cals (Calsyntenin)
- clumsy (clumsy)
- Dg (Dystroglycan)
- Cdep (Chondrocyte-derived ezrin-like domain containing protein)
- RhoGAP1A (Rho GTPase activating protein at 1A)
- GABA-B-R3 (metabotropic GABA-B receptor subtype 3)
- Synd (Syndapin)
- Shawl (Shaw-like)
- Syx4 (Syntaxin 4)
- par-6 (par-6)
- GABA-B-R2 (metabotropic GABA-B receptor subtype 2)
- beat-IIa (beaten path IIa)
- cin (cinnamon)
- Grik (grik)
- Neto (Neuropilin and tolloid-like)
- siz (schizo)
- Magi (magi)
- Ir21a (Ionotropic receptor 21a)
- nAChRalpha7 (nicotinic Acetylcholine Receptor alpha7)
- Lcch3 (Ligand-gated chloride channel homolog 3)
- Nmdar1 (NMDA receptor 1)
- Nlg3 (Neuroligin 3)
- nAChRalpha6 (nicotinic Acetylcholine Receptor alpha6)
- Ir64a (Ionotropic receptor 64a)
- nAChRalpha4 (nicotinic Acetylcholine Receptor alpha4)
- Ir93a (Ionotropic receptor 93a)
- htl (heartless)
- X11Lbeta (X11Lbeta)
- vlc (vulcan)
- CG11155 (uncharacterized protein)
- GluRIIC (Glutamate receptor IIC)
- wls (wntless)
- nAChRbeta1 (nicotinic Acetylcholine Receptor beta1)
- homer (homer)
- Ir76b (Ionotropic receptor 76b)
- lqf (liquid facets)
- PICK1 (Protein interacting with C kinase 1)
- Syp (Syncrip)
- CG43795 (uncharacterized protein)
- Cul3 (Cullin 3)
- Ktl (Kctd12-like)
- Ir75d (Ionotropic receptor 75d)
- ICA69 (Islet cell autoantigen 69 kDa)
- nAChRbeta3 (nicotinic Acetylcholine Receptor beta3)
- slo (slowpoke)
- Nmdar2 (NMDA receptor 2)
- nAChRalpha1 (nicotinic Acetylcholine Receptor alpha1)
- X11L (X11L)
- CaMKII (Calcium/calmodulin-dependent protein kinase II)
- Nlg2 (Neuroligin 2)
- Spn (Spinophilin)
- Fas2 (Fasciclin 2)
- dlg1 (discs large 1)
- Arc1 (Activity-regulated cytoskeleton associated protein 1)
- Ir8a (Ionotropic receptor 8a)
- beat-IV (beaten path IV)
- inaE (inactivation no afterpotential E)
- eIF4E1 (eukaryotic translation initiation factor 4E1)
- inc (insomniac)
- Prosap (prosap)
- Ten-m (Tenascin major)
- Pak (p21-activated kinase)
- Nlg4 (Neuroligin 4)
- nAChRalpha2 (nicotinic Acetylcholine Receptor alpha2)
- nAChRbeta2 (nicotinic Acetylcholine Receptor beta2)
- RtGEF (Rho-type guanine nucleotide exchange factor)
- GluRIA (Glutamate receptor IA)
- unc-13 (unc-13)
- veli (veli)
- GluRIIE (Glutamate receptor IIE)
- CG5087 (uncharacterized protein)
- Nrx-1 (Neurexin 1)
- Ekar (Eye-enriched kainate receptor)
- GluRIID (Glutamate receptor IID)
- scrib (scribble)
- mAChR-A (muscarinic Acetylcholine Receptor, A-type)
- Pldn (Pallidin)
- Rab2 (Rab2)
- nAChRalpha5 (nicotinic Acetylcholine Receptor alpha5)
- nAChRalpha3 (nicotinic Acetylcholine Receptor alpha3)
- Syt4 (Synaptotagmin 4)

GO term: postsynapse
The part of a synapse that is part of the post-synaptic cell.
Identifier: GO:0098794
Parent terms: is a cellular anatomical structure; part of synapse
Child terms with annotated genes: dendritic spine (8); postsynaptic membrane (73); postsynapse of neuromuscular junction (20); postsynaptic cytosol (4); postsynaptic specialization (43)
